Gene set: NDUFB3
Species: Homo sapiens
Database: Enrichr library BioPlex 2017
Set type: proteins that physically interact with the named protein or belong to its complex
Resource: http://bioplex.hms.harvard.edu/

Genes (14):
YIPF3, SLC22A9, ENPP6, NDUFA8, NDUFS7, NDUFB5, OPRM1, NDUFS3, LPAR1, NDUFB11, VAPB, DPEP1, NDUFS6, CSGALNACT2
